Hemolytic anemia due to pyrimidine 5' nucleotidase deficiency
Homo sapiens, Orphanet rare diseases and associated genes

Hemolytic anemia due to pyrimidine 5' nucleotidase deficiency is a rare, hereditary, hemolytic anemia due to an erythrocyte nucleotide metabolism disorder characterized by mild to moderate hemolytic anemia associated with basophilic stippling and the accumulation of high concentrations of pyrimidine nucleotides within the erythrocyte. Patients present with variable features of jaundice, splenomegaly, hepatomegaly, gallstones, and sometimes require transfusions. Rare cases of mild development delay and learning difficulties are reported.

Identifier: ORPHA:35120
Parent terms: is a Disorder of pyrimidine metabolism; is a Hemolytic anemia due to an erythrocyte nucleotide metabolism disorder

Associated genes (1):
- NT5C3A (5'-nucleotidase, cytosolic IIIA): disease-causing germline mutation(s), PMID:11369620 PMID:12714505
